Organism: Homo sapiens
Source: miEAA, NPInter mature

microRNAs (21):
- hsa-miR-142-3p
- hsa-miR-144-3p
- hsa-miR-18a-3p
- hsa-miR-18b-3p
- hsa-miR-19a-3p
- hsa-miR-19b-1-5p
- hsa-miR-217-5p
- hsa-miR-33a-3p
- hsa-miR-33b-3p
- hsa-miR-378a-5p
- hsa-miR-378b
- hsa-miR-378c
- hsa-miR-378d
- hsa-miR-378e
- hsa-miR-378f
- hsa-miR-378h
- hsa-miR-378i
- hsa-miR-422a
- hsa-miR-4735-3p
- hsa-miR-5590-3p
- hsa-miR-874-3p

microRNA set: GTF2A1
